Relations of Homo sapiens CALCR in MSigDB transcription factor motif sets, through Pathway Commons

CALCR has its expression controlled by CUX1; DBP; LEF1; MAZ; MTF1; NR3C1; PAX5; PBX1; POU1F1; POU6F1; VDR.